energy derivation by oxidation of organic compounds
Schizosaccharomyces pombe, Gene Ontology annotations

The chemical reactions and pathways by which a cell derives energy from organic compounds; results in the oxidation of the compounds from which energy is released.

Identifier: GO:0015980
Synonyms: chemoorganotrophy
Parent terms: is a generation of precursor metabolites and energy
Child terms with annotated genes: energy reserve metabolic process (15); fermentation (10); cellular respiration (82)
Aspect: biological process
Evidence codes: IEA electronic annotation

Genes annotated directly (1):
- nde1 (NADH dehydrogenase): involved in, IEA

Further genes annotated to more specific terms (106):
- atg1801 (WD repeat-containing protein Atg1801)
- cox5 (cytochrome c oxidase subunit V)
- dld1 (dihydrolipoamide dehydrogenase Dld1)
- tim11 (F0-ATPase subunit E)
- qcr8 (ubiquinol--cytochrome-c reductase subunit Qcr8)
- idh1 (isocitrate dehydrogenase (NAD(+)) Idh1)
- gld1 (glycerol dehydrogenase Gld1)
- vtc4 (transporter chaperone complex subunit vtc4)
- kgd1 (alpha-ketoglutarate dehydrogenase)
- cit1 (citrate synthase Cit1)
- SPOM_SPAC10F6.17C (bifunctional phosphoprotein phospatase/)
- atp14 (F1-ATPase subunit H)
- idp1 (isocitrate dehydrogenase Idp1)
- pkp1
- atg1803 (WD repeat-containing protein Atg1803)
- qcr10 (ubiquinol-cytochrome-c reductase complex subunit Qcr10)
- sdh1 (succinate dehydrogenase Sdh1)
- tim18 (TIM22 inner membrane protein import complex and succinate dehydrogenase (SDH) anchor subunit Tim18)
- cox9 (cytochrome c oxidase subunit VIIa)
- hxk1 (hexokinase 1)
- SPOM_SPCC1840.07C (phosphoprotein phosphatase)
- aco2 (aconitase/ribosomal domain-containing protein)
- ndi1 (NADH dehydrogenase)
- lat1 (dihydrolipoamide S-acetyltransferase E2 Lat1)
- inh1 (ATPase inhibitor)
- sdh3 (succinate dehydrogenase cytochrome B subunit)
- atp15 (F0-ATPase epsilon subunit Atp15)
- atp3 (F1-ATPase gamma subunit atp3)
- pfk1 (6-phosphofructokinase)
- cyc1 (cytochrome c)
- tdh1 (glyceraldehyde-3-phosphate dehydrogenase Tdh1)
- cox1 (cytochrome oxidase subunit 1)
- atp9 (ATP synthase F0 subunit 9)
- atg1802 (phosphatidylinositol-3,5-bisphosphate binding protein Atg1802)
- atd1 (aldehyde dehydrogenase)
- coq10 (ubiquinone-binding protein Coq10)
- pyk1 (pyruvate kinase)
- qcr9 (ubiquinol--cytochrome-c reductase subunit 9)
- pda1 (pyruvate dehydrogenase e1 component alpha subunit Pda1)
- nrf1 (vacuolar transporter chaperone (VTC) complex, GTPase regulator subunit Nrf1)
- tpi1 (triose-phosphate isomerase Tpi1)
- atp6 (ATP synthase F0 subunit 6)
- atp16 (F1-ATPase delta subunit atp16)
- kgd4 (mitochondrial ribosomal protein Ymr1)
- lsc2 (succinate-CoA ligase beta subunit Lsc2)
- gpm1 (phosphoglycerate mutase Gpm1)
- ugp1 (UTP-glucose-1-phosphate uridylyltransferase)
- cir2 (electron transfer flavoprotein-ubiquinone oxidoreductase)
- atp1 (F1F0 ATP synthase subunit alpha)
- qcr6 (ubiquinol-cytochrome-c reductase complex subunit 8)
- kgd2 (dihydrolipoyllysine-residue succinyltransferase)
- erv1 (sulfhydryl oxidase)
- eno102 (enolase)
- qcr2 (ubiquinol-cytochrome-c reductase complex core protein Qcr2)
- pdb1 (pyruvate dehydrogenase e1 component beta subunit Pdb1)
- pdc102 (pyruvate decarboxylase)
- cox12 (cytochrome c oxidase subunit VIb)
- atp18 (F0-ATPase subunit J)
- pdx1 (pyruvate dehydrogenase Pdx1)
- hxk2 (hexokinase 2)
- fum1 (fumarate hydratase)
- cox3 (cytochrome oxidase subunit 3)
- mdh1 (malate dehydrogenase)
- atp20 (F0-ATPase subunit G)
- vtc2 (polyphosphate synthetase)
- fyu1 (UTP-glucose-1-phosphate uridylyltransferase)
- atp7 (F0-ATPase subunit D)
- meu17 (glucan-alpha-1,4-glucosidase)
- atp8 (ATP synthase F0 subunit 8)
- pdc201 (pyruvate decarboxylase)
- cox4 (cytochrome c oxidase subunit IV)
- adh4 (alcohol dehydrogenase Adh4)
- dak1 (dihydroxyacetone kinase Dak1)
- qcr7 (ubiquinol-cytochrome-c reductase complex subunit 6)
- cox8 (cytochrome c oxidase subunit VIII)
- pgk1 (phosphoglycerate kinase Pgk1)
- pdc101 (pyruvate decarboxylase)
- rip1 (ubiquinol--cytochrome-c reductase catalytic subunit Rip1)
- idh2 (isocitrate dehydrogenase (NAD(+)) Idh2)
- atp2 (F1F0 ATP synthase subunit beta)
- atg12 (autophagy-associated ubiquitin-like modifier Atg12)
- cox7 (cytochrome c oxidase subunit VII Cox7)
- atg3 (autophagy-associated protein Atg3)
- atp17 (F0-ATPase subunit F)
- atp5 (F0-ATPase delta subunit atp5)
- cox2 (cytochrome oxidase subunit 2)
- emi5 (succinate dehydrogenase subunit Emi5)
- dak2 (dihydroxyacetone kinase Dak2)
- cox6 (cytochrome c oxidase subunit VI)
- cob1 (cytochrome b, Cob1 (predicted))
- eno101 (enolase)
- atp19 (F0-ATPase subunit K)
- atg2 (autophagy-associated protein Atg2)
- sdh2 (succinate dehydrogenase iron-sulfur subunit protein)
- cyt1 (cytochrome c1 Cyt1)
- atp4 (F0-ATPase subunit atp4)
- fba1 (fructose-bisphosphate aldolase Fba1)
- SPOM_SPAC16E8.17C (succinate-CoA ligase alpha subunit)
- gpd3 (glyceraldehyde 3-phosphate dehydrogenase Gpd3)
- ppx1 (exopolyphosphatase)
- aco1 (aconitate hydratase)
- cox13 (cytochrome c oxidase subunit VIa)
- pgi1 (glucose-6-phosphate isomerase)
- adh1 (alcohol dehydrogenase Adh1)
- SPOM_SPBC713.07C (polyphosphatase)
- pdc202 (pyruvate decarboxylase)
